eukaryotic translation initiation factor 4F complex
Mus musculus, Gene Ontology annotations

The eukaryotic translation initiation factor 4F complex is composed of eIF4E, eIF4A and eIF4G; it is involved in the recognition of the mRNA cap, ATP-dependent unwinding of the 5'-terminal secondary structure and recruitment of the mRNA to the ribosome.

Identifier: GO:0016281
Synonyms: cytoplasmic cap-binding complex; eIF-4F
Parent terms: is a RNA cap binding complex; part of cytoplasm
Aspect: cellular component
Evidence codes: IBA biological aspect of ancestor; IEA electronic annotation; ISO sequence orthology; ISS sequence or structural similarity; NAS non-traceable author statement

Genes annotated directly (10):
- Eif4a1 (eukaryotic translation initiation factor 4A1): part of, NAS PMID:19239892; IBA
- Eif4a2 (eukaryotic translation initiation factor 4A2): part of, NAS PMID:19239892; IBA
- Eif4e (eukaryotic translation initiation factor 4E): part of, NAS PMID:19239892; ISS; IBA; ISO; 1 more
- Eif4e1b (eukaryotic translation initiation factor 4E family member 1B): part of, IBA
- Eif4e2 (eukaryotic translation initiation factor 4E member 2): part of, IBA
- Eif4e3 (eukaryotic translation initiation factor 4E member 3): part of, IBA
- Eif4g1 (eukaryotic translation initiation factor 4, gamma 1): part of, NAS PMID:19239892; IBA; ISO
- Eif4g2 (eukaryotic translation initiation factor 4, gamma 2): part of, ISS; IBA; ISO
- Eif4g3 (eukaryotic translation initiation factor 4 gamma, 3): part of, NAS PMID:19239892; IBA
- Otud6b (OTU domain containing 6B): colocalizes with, ISS; IEA; ISO
